Phenotype: Severely increased total eosinophil count
Species: Homo sapiens
Database: Human Phenotype Ontology gene annotations
Description: Severe increase in circulating eosinophils, usually characterized as more than 1500 eosinophils per microlitre.
Identifier: HP:0032061
Synonyms: Hypereosinophilia
Parent terms: is a Increased total eosinophil count

Genes with this phenotype in their diseases (6):
- CARD9 (caspase recruitment domain family member 9): predisposition to invasive fungal disease due to CARD9 deficiency (OMIM:212050, 9/10)
- SPINK5 (serine peptidase inhibitor Kazal type 5): Netherton syndrome (OMIM:256500)
- EXTL3 (exostosin like glycosyltransferase 3): Skeletal dysplasia-T-cell immunodeficiency-developmental delay syndrome (ORPHA:508533, frequent)
- TRAC (T cell receptor alpha constant): TCR-alpha-beta-positive T-cell deficiency (OMIM:615387, 1/2)
- IPO8 (importin 8): VISS syndrome (OMIM:619472, 4/5)
- NLRP1 (NLR family pyrin domain containing 1): autoinflammation with arthritis and dyskeratosis (OMIM:617388, 1/3)
